Gene set: TG(16:1(9Z)/22:1(13Z)/18:4(6Z,9Z,12Z,15Z))
Species: Homo sapiens
Database: Harmonizome dataset HMDB Metabolites of Enzymes
Link: http://www.hmdb.ca/metabolites/HMDB48715
Set type: metabolite
Association: protein-metabolite associations by manual literature curation
Measurement: association by literature curation

Genes (34):
LPL, APOC3, CPT2, LIPE, MTTP, CES1, PNLIPRP2, CETP, MGLL, APOA5, MOGAT1, P4HB, LIPG, APOB, LIPA, PNPLA4, SLC27A1, DGAT2, PNLIP, LIPF, PNPLA3, APOE, DGAT1, LIPC, MOGAT3,
CEL, PLB1, CD36, APOA1, APOA4, PNLIPRP1, CPT1A, CPT1B, MOGAT2
